Hsp90 protein binding
Dictyostelium discoideum, Gene Ontology annotations

Binding to Hsp90 proteins, any of a group of heat shock proteins around 90kDa in size.

Identifier: GO:0051879
Synonyms: Hsp90 binding; Hsp90 class protein binding
Parent terms: is a heat shock protein binding
Aspect: molecular function
Evidence codes: IBA biological aspect of ancestor; IEA electronic annotation

Genes annotated directly (2):
- DDB_G0268042 (hypothetical protein): enables, IEA; IBA
- ttc4 (tetratricopeptide repeat domain 4): enables, IEA; IBA

Genes annotated directly: enables, IBA (7):
- DDB_G0269614 (RING zinc finger-containing protein)
- DDB_G0275389 (hypothetical protein)
- DDB_G0288215 (hypothetical protein)
- DDB_G0289403 (hypothetical protein)
- DDB_G0289669 (hypothetical protein)
- DDB_G0292530 (hypothetical protein)
- sti1 (stress-induced-phosphoprotein 1)
